Set: Ganglioside GQ1c (d18:0/23:0)
Species: Homo sapiens
Database: Harmonizome dataset HMDB Metabolites of Enzymes
Link: http://www.hmdb.ca/metabolites/HMDB11941
Set type: metabolite
Association: protein-metabolite associations by manual literature curation
Measurement: association by literature curation

Genes (39):
- PIGU (phosphatidylinositol glycan anchor biosynthesis class U)
- PIGY (phosphatidylinositol glycan anchor biosynthesis class Y)
- PIGT (phosphatidylinositol glycan anchor biosynthesis class T)
- B3GNT5 (UDP-GlcNAc:betaGal beta-1,3-N-acetylglucosaminyltransferase 5)
- PIGC (phosphatidylinositol glycan anchor biosynthesis class C)
- CD1C (CD1c molecule)
- GBGT1 (globoside alpha-1,3-N-acetylgalactosaminyltransferase 1 (FORS blood group))
- PIGF (phosphatidylinositol glycan anchor biosynthesis class F)
- PIGQ (phosphatidylinositol glycan anchor biosynthesis class Q)
- PIGH (phosphatidylinositol glycan anchor biosynthesis class H)
- PIGN (phosphatidylinositol glycan anchor biosynthesis class N)
- PIGP (phosphatidylinositol glycan anchor biosynthesis class P)
- CD1E (CD1e molecule)
- PIGG (phosphatidylinositol glycan anchor biosynthesis class G (EMM blood group))
- PLEKHA8 (pleckstrin homology domain containing A8)
- PIGL (phosphatidylinositol glycan anchor biosynthesis class L)
- PIGZ (phosphatidylinositol glycan anchor biosynthesis class Z (Gwada blood group))
- PIGA (phosphatidylinositol glycan anchor biosynthesis class A)
- PIGS (phosphatidylinositol glycan anchor biosynthesis class S)
- CD1D (CD1d molecule)
- B3GALT5 (beta-1,3-galactosyltransferase 5)
- PLEKHA8P1 (pleckstrin homology domain containing A8 pseudogene 1)
- PIGV (phosphatidylinositol glycan anchor biosynthesis class V)
- GLTPD2 (glycolipid transfer protein domain containing 2)
- LBP (lipopolysaccharide binding protein)
- PIGX (phosphatidylinositol glycan anchor biosynthesis class X)
- GPAA1 (glycosylphosphatidylinositol anchor attachment 1)
- GLTP (glycolipid transfer protein)
- CD1B (CD1b molecule)
- GBA2 (glucosylceramidase beta 2)
- GM2A (ganglioside GM2 activator)
- PIGM (phosphatidylinositol glycan anchor biosynthesis class M)
- PIGB (phosphatidylinositol glycan anchor biosynthesis class B)
- NPC2 (NPC intracellular cholesterol transporter 2)
- CPTP (ceramide-1-phosphate transfer protein)
- CD1A (CD1a molecule)
- PIGK (phosphatidylinositol glycan anchor biosynthesis class K)
- PIGW (phosphatidylinositol glycan anchor biosynthesis class W)
- PIGO (phosphatidylinositol glycan anchor biosynthesis class O)
